CHEMBL180561
Homo sapiens, DSigDB

Evidence: Therapeutic Target Database

Inhibitor (4):
- ADRA1A (adrenoceptor alpha 1A)
- ADRA2A (adrenoceptor alpha 2A)
- ADRA2B (adrenoceptor alpha 2B)
- ADRA2C (adrenoceptor alpha 2C)
